MP_INCREASED_TOTAL_LUNG_CAPACITY
Mus musculus, MSigDB 2026.2.Mm, Mammalian Phenotype Ontology

greater volume of air contained in the lungs at the end of maximal inspiration

Exact source: MP:0010937

Members (7):
Adamts7, Atp7a, Edn2, Fbn1, Fut8, Mfap4, Pald1
